Organism: Gallus gallus
Source: Gene Ontology annotations
Aspect: biological process
Evidence codes: ISS sequence or structural similarity

Genes annotated directly (1):
- HSPB1 (heat shock protein family B (small) member 1): involved in, ISS PMID:15135047

Further genes annotated to more specific terms (3):
- PTPRJ (protein tyrosine phosphatase, receptor type J)
- PDCD4 (programmed cell death 4)
- AIDA (axin interactor, dorsalization associated)

GO term: negative regulation of protein serine/threonine kinase activity
Any process that decreases the rate, frequency, or extent of protein serine/threonine kinase activity.
Identifier: GO:0071901
Parent terms: is a negative regulation of protein kinase activity; is a regulation of protein serine/threonine kinase activity
Child terms with annotated genes: negative regulation of MAP kinase activity (3)
